Organism: Homo sapiens
Source: LncTarD

Positively regulated targets (1):
- KIT (KIT proto-oncogene, receptor tyrosine kinase): Papillary thyroid carcinoma, ceRNA(miR-146), cell proliferation(-);cell invasion(-);cancer progression(-);chemoresistance(-); PMID 32165673

Regulator (lncRNA or gene): CTC (long independently transcribed non-coding RNA 2145)
